Organism: Homo sapiens
Source: Harmonizome dataset CTD Gene-Chemical Interactions
Set type: chemical
Association: gene-chemical associations by manual literature curation
Measurement: association by literature curation

Genes (9):
SOD2, FAS, CASP3, NAT2, BID, GSTA1, CYP1A2, CASP8, SULT1A1

Set: Heterocyclic Compounds
Link: http://ctdbase.org/detail.go?type=chem&acc=D006571
